positive regulation of axonogenesis (GO:0050772)
Danio rerio, FishEnrichr library GO Biological Process 2018

Set type: genes annotated to a Gene Ontology biological process

Genes (23):
si:dkey-183c2 plxna1b cntn2 l1camb ngfb shtn1 nsmfb cdkl5 plxna4 plxnb3 plxnb1b plxna1a plxnb2a.1 plxnc1 plxnb2b plxna3 ngfa plxna2 spast si:ch211-127b11 plxnb1a slit1a chodl
